# 2-(3-amino-3-carboxypropyl)histidine synthase complex

Organism: Gallus gallus
Source: Gene Ontology annotations
Aspect: cellular component
Evidence codes: IEA electronic annotation; ISS sequence or structural similarity

A protein complex capable of catalysing the transfer of the 3-amino-3-carboxypropyl group from S-adenosyl-L-methionine (SAM) to the histidine residue of translation elongation factor 2 (EF2), which is the first step in the biosynthesis of diphthamide. The complex is a Dph2 homodimer in archaea and a Dph1-Dph2 heterodimer in eukaryotes.

Genes annotated directly (2):
- DPH1 (diphthamide biosynthesis 1): part of, IEA; ISS
- DPH2 (DPH2 homolog): part of, ISS

Identifier: GO:0120513
Synonyms: Dph1-Dph2 complex
Parent terms: is a transferase complex
